rps26
Homo sapiens, Harmonizome dataset GeneRIF Biological Term Annotations

ribosomal protein S26. Ribosomes, the organelles that catalyze protein synthesis, consist of a small 40S subunit and a large 60S subunit. Together these subunits are composed of 4 RNA species and approximately 80 structurally distinct proteins. This gene encodes a ribosomal protein that is a component of the 40S subunit. The protein belongs to the S26E family of ribosomal proteins. It is located in the cytoplasm. As is typical for genes encoding ribosomal proteins, there are multiple processed pseudogenes of this gene dispersed through the genome. [provided by RefSeq, Jul 2008] (NCBI Entrez Gene Database, 6231)

Set type: biological term
Association: gene-biological term associations from literature-supported statements describing functions of genes
Measurement: association by literature curation

Genes (6):
- RPS10 (ribosomal protein S10)
- RPL35A (ribosomal protein L35a)
- TP53 (tumor protein p53)
- RPS26 (ribosomal protein S26)
- RPS17 (ribosomal protein S17)
- RPS19 (ribosomal protein S19)
